# azithromycin

Organism: Homo sapiens
Source: DSigDB
Evidence: approved drug, ChEMBL activity

Targets (5):
- CYP3A4 (cytochrome P450 family 3 subfamily A member 4)
- CYP2D6 (cytochrome P450 family 2 subfamily D member 6 (gene/pseudogene))
- CYP2C9 (cytochrome P450 family 2 subfamily C member 9)
- CYP1A2 (cytochrome P450 family 1 subfamily A member 2)
- CYP2C19 (cytochrome P450 family 2 subfamily C member 19)
